PI3K cascade
Homo sapiens, Enrichr library BioPlanet 2019

Set type: genes taking part in a curated pathway
Resource: https://tripod.nih.gov/bioplanet/

Genes (57):
AKT1 AKT1S1 AKT2 AKT3 BAD CASP9 CDKN1A CDKN1B CHUK CREB1 FGF1 FGF10 FGF16 FGF17 FGF18 FGF19 FGF2 FGF20 FGF22 FGF23 FGF3 FGF4 FGF5 FGF6 FGF7
FGF8 FGF9 FGFR1 FGFR2 FGFR3 FGFR4 FOXO1 FOXO3 FOXO4 FRS2 GAB1 GRB2 GSK3A GSK3B KL KLB MAPKAP1 MDM2 MLST8 MTOR NR4A1 PDPK1 PHLPP1 PIK3CA PIK3R1
PTEN PTPN11 RICTOR RPS6KB2 THEM4 TRIB3 TSC2
